Organism: Danio rerio
Source: Gene Ontology annotations
Aspect: biological process
Evidence codes: IGI genetic interaction; IMP mutant phenotype

Genes annotated directly (8):
- axin1 (axin 1): acts upstream of or within, IMP PMID:11390362 | involved in, IMP PMID:11641213
- bptf (bromodomain PHD finger transcription factor): acts upstream of or within, IGI with smarca1 PMID:26041917; IGI with wnt8a PMID:26041917; IGI with wnt8a, tdgf1 PMID:26041917; IGI with tdgf1 PMID:26041917; 2 more
- gsc (goosecoid): acts upstream of or within, IGI with ZFIN:ZDB-MRPHLNO-060321-1, ZFIN:ZDB-MRPHLNO-060321-4 PMID:16364286
- sbno1 (strawberry notch homolog 1 (Drosophila)): acts upstream of or within, IMP PMID:21937870
- smad2 (SMAD family member 2): acts upstream of or within, IGI with bptf PMID:26041917
- smarca1 (SNF2 related chromatin remodeling ATPase 1): acts upstream of or within, IGI with bptf PMID:26041917
- tdgf1 (teratocarcinoma-derived growth factor 1): acts upstream of or within, IGI with bptf PMID:26041917; IGI with bptf, wnt8a PMID:26041917
- wnt8a (wingless-type MMTV integration site family, member 8a): acts upstream of or within, IGI with bptf PMID:26041917; IGI with bptf, tdgf1 PMID:26041917

Further genes annotated to more specific terms (1):
- sfpq (splicing factor proline/glutamine-rich)

GO term: neural plate anterior/posterior regionalization
The process that regulates the coordinated growth and differentiation that establishes the non-random anterior-posterior spatial arrangement of the neural plate.
Identifier: GO:0021999
Parent terms: is a anterior/posterior pattern specification; is a neural plate regionalization
Child terms with annotated genes: midbrain-hindbrain boundary initiation (1)
